# MESP1 (mesoderm posterior bHLH transcription factor 1)

Organism: Homo sapiens
Source: ChEA3 tissue library, heart
Content: genes co-expressed with the factor in samples of this tissue

Co-expressed genes (300):
LZTS1, FGF17, DKK4, CER1, MESP2, TBX6, DLL3, WNT3A, SHISAL2B, MIXL1, NOTUM, EVX1, NTS, ADRA2C, TNS4, MEPE, RIPPLY2, GSC, MSGN1, GRP, TBXT, HMX1, LHX1, EOMES, SP5,
GAPDHP37, ZAP70, HPDL, KCNK17, CA2, WNT8A, MIR9-1HG, GAPDHP46, CDX4, CHGA, GLIPR1L1, TAGLN3, KCNF1, SNAI1, GAL, TMPRSS11E, GAPDHP44, FZD10, CYP26A1, MMP9, CNGA4, RRP9, RFPL2, DRD5, GAPDHP63,
GAPDHP29, RP11-44N17.1, CDX1, CTD-2311M21.2, PRR23D1, APLNR, ARHGAP40, CRYBB1, CD1D, ZIC2, DLX2, RPSAP53, EBI3, KRT16P1, AC018738.2, PYDC1, HSPA8P8, SPATA16, SOCS1, BCL2L12, CDA, PDE6G, BSCL2, LLNLF-173C4.2, FABP5,
CTB-147C22.3, AC019097.7, UBE2SP2, NUDT15, TRBC2, MSX1, SFN, FGF4, BARX1, MTFP1, CNTFR, ADGRB1, CDC20P1, POP7, RAB20, C1orf94, TCF7, KRT16P3, KRT16P2, PLSCR2, GMPSP1, PPP2R2C, OR52A1, GSTO1, RP11-147K6.2,
CAPG, RP11-34P13.15, MIIP, C11orf98, PYCARD, LYPLA2, PRELID1P1, NECAB2, TUBB2B, ITPKA, DUSP23, DCTPP1, LTB, LGALS7B, FABP5P1, CDX2, LIMD2, ALYREF, FUOM, C1QBP, PKM, IFITM1, NUDT1, AC110615.1, TMC8,
TIMM10, RP4-765C7.2, EMX1, ENTPD2, HSPE1, TUBB2A, ETV4, GBX2, KCNG1, MMP13, RPL5P8, MPG, MRPS34, VRTN, PPP1R17, MATN4, OLFM1, PPM1J, MAGEB17, DDT, SLC32A1, UPP1, ZNF511, NCAN, RPSAP11,
LSM2, BRMS1, SLX9, PPP1CA, TIMM50, TMEM216, DUS3L, HMGA1P1, LRRC3, GALNT14, SLC39A1, RCE1, LSR, BHLHE22, PRR23D2, RPS19BP1, ACD, RPL8, RP11-169K16.8, CTB-102L5.4, CLPP, DOHH, HCRTR2, PYM1, TMEM160,
DRC7, ZNF787, UNC93B6, ADRM1, RPL3P2, TUBB3, KCNQ2, KIF21B, SUSD3, SOX17, SNRPB, GRM4, LAGE3, NODAL, PLAU, GAPDHP65, SOX14, PIK3R5, SLC7A10, RPUSD1, TUBB8B, BOLA2B, GNG4, ADA, HLA-G,
RBP1, CTA-351J1.1, AL513523.1, AL513523.2, SMIM24, GALE, RRP7A, C19orf33, PAM16, PPIAP31, MRPS12, BOP1, DDX28, AURKAIP1, NOC2L, TMEM132D, EXOSC5, METTL26, MRPS18A, RANGRF, PSMB6, MRPL28, PES1, WDR18, CDR2L,
CCDC137, NHP2, PFDN2, PRELID1, C19orf53, NUDC, SEMG1, AC104534.3, SNRPC, MRPL11, TRABD, TRPM2, GABRD, CLMB, GADD45GIP1, KPTN, SP7, VPS25, KYAT1, CTC-458A3.1, ALPL, LGALS12, SIVA1, NOP16, EEF1GP1,
TBCB, PPP1R14B, HMBS, PGK1P2, SSNA1, RPL29P2, RPP21, RP11-543B16.2, SLC25A22, RPL17P20, DYNC2I2, EFHD2, POLR2I, PFDN6, VGF, SNCB, EEF1A1P17, RTBDN, NR2F6, TRAF2, SURF2, PKP3, LAMTOR1, PKN3, MPND,
RRS1, SPATA2L, CTD-2576F9.1, LLNLF-176F2.1, TBL3, CDC20, COMMD1, CDC34, SEMA3F, RHOH, BABAM1, TEDC2, GAD1, COA4, SNRPEP2, F2RL1, MRPL12, LSM10, SNRPA, ENO1P1, AC007365.4, CRYGD, PALM3, STMN3, DLL1
